Organism: Rattus norvegicus
Source: Gene Ontology annotations
Aspect: biological process
Evidence codes: IBA biological aspect of ancestor; IEA electronic annotation; IEP expression pattern; IMP mutant phenotype; ISO sequence orthology; ISS sequence or structural similarity; TAS traceable author statement

Genes annotated directly (12):
- C20h6orf89 (similar to human chromosome 6 open reading frame 89): involved in, ISS; ISO
- Cldn18 (claudin 18): involved in, IEA; ISO
- Csf2 (colony stimulating factor 2): involved in, TAS PMID:14504066
- Fabp7 (fatty acid binding protein 7): involved in, IMP PMID:16237179
- Fgf10 (fibroblast growth factor 10): involved in, IEA; ISO
- Jund (JunD proto-oncogene, AP-1 transcription factor subunit): involved in, IEP PMID:12198703
- Kit (KIT proto-oncogene receptor tyrosine kinase): involved in, IMP PMID:12821048
- Nrbp1 (nuclear receptor binding protein 1): involved in, ISO
- Retnla (resistin like alpha): involved in, IBA
- Retnlb (resistin like beta): involved in, ISO
- Retnlg (resistin-like gamma): involved in, IBA
- Yap1 (Yes1 associated transcriptional regulator): involved in, ISS; ISO

Genes annotated directly: acts upstream of or within, ISO (13):
- Alms1 (ALMS1, centrosome and basal body associated protein)
- Col8a1 (collagen type VIII alpha 1 chain)
- Col8a2 (collagen type VIII alpha 2 chain)
- Errfi1 (ERBB receptor feedback inhibitor 1)
- Fam3d (FAM3 metabolism regulating signaling molecule D)
- Fbxo30 (F-box protein 30)
- Hgf (hepatocyte growth factor)
- Hnf1b (HNF1 homeobox B)
- Lgr4 (leucine-rich repeat-containing G protein-coupled receptor 4)
- Mki67 (marker of proliferation Ki-67)
- Ncstn (nicastrin)
- Psen1 (presenilin 1)
- Pura (purine rich element binding protein A)

Further genes annotated to more specific terms (105):
Acvr2a, Adk, Apoa1, Areg, Bad, Bax, Bcl2l2, Bglap, Bmp4, Bmper, Bmpr2, Btrc, C2h1orf54, Calca, Capsl, Ccn3, Ccnd1, Cd34, Cdh13, Cdkn1a, Cdkn2a, Cebpb, Cfap100, Chuk, Clec12b,
Dlg1, Epha2, Ereg, Ern1, Esr1, Esr2, Fam222a, Fam3c, Fap, Fermt1, Fgfr2, Fgl1, Fshb, Fshr, Fst, Gabrb3, Hmgb1, Id2, Igfbp3, Igfbp4, Igfbp5, Il17a, Il6, Irf6, Itgb1bp1,
Klk8, Krt2, Lgr5, Lipa, Loxl2, Map2k1, Map2k2, Mapk1, Med1, Mef2c, Mmp14, Mtss1, Nfkbiz, Nkx3-1, Nkx6-1, Nos2, Notch2, Nppb, Nrarp, Olr59, Pdgfb, Pik3cb, Ppard, Prdm1, Prkx,
Prok1, Prok2, Prox1, Ptch1, Rps6ka1, Scarb1, Sdr16c5, Sema5a, Serpinb1a, Shh, Sidt2, Slurp2, Sox9, Stat6, Tbx2, Tcf19, Tek, Tfap2c, Tgfa, Tgfbr1, Thap1, Tnf, Tnfsf11, Tp63, Vegfa,
Vstm4, Wnt16, Wnt5a, Xbp1, Zeb2

GO term: epithelial cell proliferation
The multiplication or reproduction of epithelial cells, resulting in the expansion of a cell population. Epithelial cells make up the epithelium, the covering of internal and external surfaces of the body, including the lining of vessels and other small cavities. It consists of cells joined by small amounts of cementing substances.
Identifier: GO:0050673
Parent terms: is a cell population proliferation
Child terms with annotated genes: endothelial cell proliferation (33); mammary gland epithelial cell proliferation (14); keratinocyte proliferation (19); type B pancreatic cell proliferation (11); urothelial cell proliferation (1); Sertoli cell proliferation (7); epithelial cell proliferation involved in lung morphogenesis (3); epithelial cell proliferation involved in salivary gland morphogenesis (7); epithelial cell proliferation involved in prostate gland development (1); hepatocyte proliferation (8); melanocyte proliferation (5); sebum secreting cell proliferation (1); cholangiocyte proliferation (2); epithelial cell proliferation involved in renal tubule morphogenesis (5)
